Rauvolfia verticillata: curated Gene Ontology annotations
Source: UniProt-GOA
Evidence codes: ISS sequence or structural similarity

acetylajmaline esterase activity (molecular function, GO:0033879)
- AAE (Acetylajmalan esterase): enables, ISS
